# CCAGUGU

Organism: Gallus gallus
Source: miEAA, miRBase Seed family mature

microRNAs (1):
- gga-miR-199-5p
